DZIP1 (DAZ interacting zinc finger protein 1)
Homo sapiens, TransmiR v3, ChIP-seq

Level 1: binding at a predicted promoter (19):
- hsa-mir-153-1
- hsa-mir-6859-2
- hsa-mir-10396a
- hsa-mir-4793
- hsa-mir-4520-2
- hsa-mir-4477a
- hsa-mir-4440
- hsa-mir-1302-3
- hsa-mir-7-3
- hsa-mir-4485
- hsa-mir-4441
- hsa-mir-4782
- hsa-mir-2467
- hsa-mir-626
- hsa-mir-1302-10
- hsa-mir-3648-2
- hsa-mir-8078
- hsa-mir-6752
- hsa-mir-12136

Level 2: binding at a promoter supported by high-throughput data (24):
hsa-mir-1253, hsa-mir-1292, hsa-mir-2909, hsa-mir-3614, hsa-mir-3662, hsa-mir-3680-1, hsa-mir-4438, hsa-mir-4503, hsa-mir-4707, hsa-mir-4774, hsa-mir-499a, hsa-mir-5000, hsa-mir-5001, hsa-mir-5009, hsa-mir-5089, hsa-mir-5094, hsa-mir-588, hsa-mir-591, hsa-mir-636, hsa-mir-6512, hsa-mir-6812, hsa-mir-6859-3, hsa-mir-6866, hsa-mir-762
